# mitotic DNA replication (GO:1902969)

Organism: Homo sapiens
Source: miEAA, GO Annotations indirect mature

microRNAs (6):
hsa-miR-1-3p, hsa-miR-1180-3p, hsa-miR-192-5p, hsa-miR-193b-3p, hsa-miR-215-5p, hsa-miR-34a-5p
